# dopaminergic neuron

Organism: Drosophila melanogaster
Source: Alliance of Genome Resources curated wild-type expression

Any neuron (FBbt:00005106) that is capable of some dopamine secretion, neurotransmission (GO:0061527).

Genes expressed here (10):
- nub (nubbin): (third instar larval stage, immunohistochemistry) PMID:9425141
- Ns3 (Nucleostemin 3): (first instar larval stage, immunohistochemistry) PMID:23436180
- Hn (Henna): (wandering third instar larval stage, immunohistochemistry) PMID:17376153
- Tk (Tachykinin): (adult stage, in situ reporter) PMID:30799021
- zfh2 (Zn finger homeodomain 2): (third instar larval stage, immunohistochemistry) PMID:9425141
- Septin4 (Septin 4): (adult stage, RNA in situ) PMID:18028112
- Ddc (Dopa decarboxylase): (third instar larval stage, immunohistochemistry) PMID:9425141; (adult stage, in situ reporter) PMID:10746727; 13 more
- DAT (Dopamine transporter): (third instar larval stage, RNA in situ) PMID:11125028; (adult stage, in situ reporter) PMID:21455291
- ple (pale): (larval stage, in situ reporter) PMID:18803813; (third instar larval stage, immunohistochemistry) PMID:9425141; 16 more
- Oamb (Octopamine receptor in mushroom bodies): (adult stage, in situ reporter) PMID:25728694

Further genes annotated to more specific terms (28):
SNF4Agamma l(1)sc NPFR 5-HT1B B-H1 oc GluRIA fz2 sc fru pdm2 elav tup CG17646 CtsL1 Dh31-R IP3K2 5-HT1A amn Dh44-R1 Ets96B Vmat Hug ChAT dnc
SoxN AstA-R1 kra

Identifier: FBbt:00005131
Synonyms: DA neuron; dopamine neuron
Parent terms: is a aminergic neuron
Child terms with annotated genes: mushroom body dopaminergic neuron (14); adult dopaminergic neuron (18); larval dopaminergic neuron (21)
